Gene list: forebrain
Species: Mus musculus
Database: Enrichr library Allen Brain Atlas
Set type: genes expressed above or below the brain average in a brain structure
Resource: http://www.brain-map.org/

Up-regulated or higher (301):
Abcd2, Abl2, Ablim3, Acap2, Acvr1c, Acvr2b, Adamts19, Adcy5, Adgrb1, Adora2a, Adrb1, Afap1l1, Alx3, Ambp, Apold1, Arf3, Arg2, Arhgap25, Arl15, Arpp19, Arpp21, Arx, Atoh8, B3galt2, B3gnt2,
Bcl11b, Bmp1, Bmp3, C11ORF96, C16ORF91, C17ORF59, C8ORF46, Ca12, Cacng3, Cadm2, Camk1g, Cav2, Ccbe1, Ccdc86, Cckbr, Ccng2, Ccnt1, Cd4, Cdh12, Cdh9, Cdhr1, Cebpd, Cebpe, Celf5, Cetn2,
Cggbp1, Chmp1b, Chrd, Chrm4, Chrnd, CLEC18B, Cnksr2, Coch, Cox18, Cpa6, Cpne5, Creb3l4, Crym, Csmd1, CXORF56, Cyld, Dcbld2, Dcx, Ddn, Dgkb, Dkkl1, Dlgap3, Dlx6, Dock4, Dolpp1,
Dpp4, Dpy19l1, Dr1, Drd1, Drd2, Dtx4, Dusp14, Dusp6, Dyrk2, Echdc2, Egln1, Egr1, Egr3, Enc1, Eomes, Epha4, Epha7, Epsti1, Etv5, Exoc8, Extl1, Fam124a, Fam131a, Fam171a1, Fam184a,
Fat3, Fhl2, Figla, Filip1, Filip1l, Fosb, Frzb, Fyn, Gabrd, Gcnt1, Gipc1, Gnal, Gng4, Gpr161, Gpr6, Gpr83, Gpr88, Gprin3, Grin2a, Gsc2, Gsg1l, Hoxd12, Hs3st2, Icam5, Ier5,
Igfbp4, Il17ra, Ing2, Inhba, Iqgap2, Itgav, Itpa, Ivns1abp, Kank3, Kcna4, Kcnb1, Kcnb2, Kcnh7, Kcnip2, Kcnj2, Kcnj4, Kcnk2, Kcnq3, Kcnq5, Kctd16, Kdm3a, KIAA1107, KIAA1211L, KIAA1462, Klf10,
Klf9, Klhdc1, Klhl2, Klk5, Ksr1, Lct, Lgr6, Limch1, Lpl, Lrp4, Lrrk2, Ltk, Mapk7, Mas1, Mboat2, Mef2c, Hgf, Mical1, Mmadhc, Mmp17, Mn1, Mpv17l, Mtmr12, Myl4, Nat14,
Ncan, Ncf2, Nectin3, Neurod6, Nlk, Nol4, Npas2, Nr4a1, Oip5, Osbpl8, Otop2, Otulinl, Oxsm, P4ha1, Padi3, Pak5, Pcdhb4, Pcdhgc5, Pclo, Pde10a, Pde1a, Pde7b, Pde8b, Pdk1, Pdzrn3,
Pibf1, Pitpnm2, Pkp2, Plcb1, Plekha2, Plekhg1, Plk2, Ccn3, Plxna2, Plxnd1, Pola2, Pou5f2, Ppfibp1, Ppid, Ppp1ca, Prex1, Prickle1, Prkca, Prpf39, Prr15l, Ptk2b, Ptprj, R3hdm1, Rab44, Rapgef2,
Rarb, Rasa2, Rasd2, Rasgef1c, Rasgrp2, Raver2, Rbm7, Rgs12, Rgs20, Rgs9, Ric8b, Rps6ka5, Rragd, Rtn4rl2, Rxrg, Sall1, Satb2, Scube1, Septin8, Serpina9, Serpinc1, Sidt1, Slc12a1, Slc16a8, Slc2a12,
Slc60a1, Slc9a2, Slc9a9, Smtnl1, Smyd5, Snai1, Sowaha, Sp3, Sp8, Speg, Spink8, Spry2, Srpx, Sstr4, Stard3, Stard8, Stk26, Strn, Syt16, Tbc1d30, Tbc1d8, Tbr1, Tfpi2, Thbs4, Thrb,
Tiam2, Tle4, Tmem121b, Tmem198, Tmem247, Tnfrsf8, Tnik, Tnnc1, Top2b, Trim11, Tspan5, Ttc9b, Ubtd2, Usp46, Vipr1, Vopp1, Vps8, Wnt10a, Xkr7, Zbtb16, Zdhhc8, Zfp281, Zfp697, Zfp830, ZNF43,
Zswim6

Down-regulated or lower (300):
Nefh, Hjurp, Ubfd1, Glra4, Podxl2, Nkrf, Mgp, Osbpl9, Nr2f6, Abcc2, Polr2m, Atp13a4, Lhx1, Lrig1, SERPINB1, Mag, Gata3, Plcd1, Insig1, Ubr4, Ca2, Hmga1, FAM127A, Nol7, Clcn6,
S100a16, Amy2b, Ctnna3, Tpra1, Ank1, Ltbp3, Hand1, Hoxb8, Map4k2, Vsx2, Usp8, Kif5b, Pacs2, Higd1a, Arl2, Hsf4, Fnbp1, Slc8a3, Crlf2, Kndc1, Ankrd24, Kat5, Cd83, Rps24, Itga3,
Bcat1, Nrf1, Aldh1l1, Clcn5, Ece2, Pgm1, Sncg, Apeh, Srprb, Avil, Dlst, Tyrp1, Ldlr, Myc, Tmem39a, Cstb, Rnf13, Prr5l, Msto1, Slc2a5, Adipor2, Yars1, Mbp, Sgpp2, Carmil3,
Fnta, Kank4, Paip2b, Tppp3, Sc5d, Ndufa6, Ttc39a, Rnd2, Lrrc49, Rimkla, Vamp1, Plp1, Mab21l1, Mrap2, Slc38a1, Auh, Asl, Hmx1, Prkra, Vegfb, KIAA0930, Bcap31, Ndrg2, Optn, Rfk,
Minar1, St8sia1, Slc6a11, Abat, Mog, Ptpn18, Elovl5, Ttbk2, Ndrg1, Mid1, Stat3, Lrsam1, Rec8, Gprc5b, Jam2, Prrx2, Arrdc1, Maged2, Traf5, Zdhhc20, Atp1a4, Rab3il1, Gjb6, Igdcc4, Sema6d,
Etfa, Wnt2b, Zfp521, Tsc22d4, Aqp4, Itih3, Oprl1, Atp1a2, Slc36a4, Slc6a9, Uggt2, Esyt1, Mafk, Mmel1, P2rx6, Pigp, Taf5, C2cd2, Spr, Efemp2, Apln, Mtss1, Cds2, Tmem106c, Rasgrp3,
Slc35b2, Nova1, Ankrd55, Btd, Ankrd34b, Anxa5, Ndufs8, Ciao1, Alms1, Gjc3, Pdlim2, Nrbp1, Antkmt, Edil3, Sfn, Spp1, Glra1, Apc2, Gjd4, Tmem63a, Syt2, Cct8, Slbp, St8sia4, Tpcn2,
Pip5kl1, Cacna2d2, Hcn2, Pofut2, Emx1, Nxph4, Ublcp1, Cd81, Qdpr, Abhd10, Panx2, Col11a1, Adamts2, A1bg, Arl10, Jkamp, Hopx, Fa2h, Anln, Pla2g7, Ccr6, Cpt1a, Spint4, Ctif, Cast,
Glul, Ildr1, Slc4a2, Slc35h1, Calb2, Prr18, Pmp22, Eif3f, Rit2, Prdx1, Dis3l, Crebl2, Pam16, Gatm, Slc39a14, Arhgap36, Arhgef40, Ret, Kctd9, Kcng4, Rhog, Spag1, Lrrc27, Daam2, P2rx5,
Nod1, Pnpo, Snx22, Adam11, Eaf1, Mastl, Znhit6, Endod1, Rdx, Mrpl19, Tfpi, Dgcr2, Ppp2r2b, Ssr1, Bend6, Ddt, Tspan6, Bex3, Eif5a2, Tjp3, Bcan, Fzd8, Aldoc, Odf4, Blmh,
Gltp, Calcb, Ache, Tnrc6a, Irx2, M6pr, Lpin1, Eif5, Hibch, Acly, Scrib, Dtx1, Oprd1, Abca2, Echs1, Pnpla6, Akap12, Plaat3, Tns1, Pdk3, Kif5a, Kat2b, S100b, Sdr39u1, Hcrtr1,
Pcsk1n, Selenop, Slc38a4, Orc3, Hdhd2, Tulp4, Fstl1, Gpr37, Dtd1, Capn2, Pigt, Gpr137, Ptgds, Nsmaf, Lhx5, Dlx5, Plcd4, Samhd1, Dsg3, Agtr2, Sparc, Clgn, Fgfr1, Dennd1b, Map3k10
